Organism: Homo sapiens
Source: Harmonizome dataset MiRTarBase microRNA Targets
Set type: microRNA
Association: target gene-microRNA associations from low-throughput or high-throughput microRNA targeting studies
Measurement: association by data aggregation

Genes (89):
- ABHD17C (abhydrolase domain containing 17C, depalmitoylase)
- ABRACL (ABRA C-terminal like)
- ADAM17 (ADAM metallopeptidase domain 17)
- AKR1B10 (aldo-keto reductase family 1 member B10)
- ALDH3A1 (aldehyde dehydrogenase 3 family member A1)
- ALPG (alkaline phosphatase, germ cell)
- AP1G1 (adaptor related protein complex 1 subunit gamma 1)
- APH1A (aph-1A gamma-secretase subunit)
- ARL6IP5 (ARF like GTPase 6 interacting protein 5)
- BNIP3 (BCL2 interacting protein 3)
- C11orf65 (chromosome 11 open reading frame 65)
- CBFB (core-binding factor subunit beta)
- CCDC43 (coiled-coil domain containing 43)
- CCN2 (cellular communication network factor 2)
- CDH2 (cadherin 2)
- CDK4 (cyclin dependent kinase 4)
- CDKN1A (cyclin dependent kinase inhibitor 1A)
- CEP19 (centrosomal protein 19)
- CLINT1 (clathrin interactor 1)
- COXFA4 (cytochrome c oxidase associated subunit FA4)
- CPEB4 (cytoplasmic polyadenylation element binding protein 4)
- DDX17 (DEAD-box helicase 17)
- DENND10 (DENN domain containing 10)
- DTD1 (D-aminoacyl-tRNA deacylase 1)
- EIF4E (eukaryotic translation initiation factor 4E)
- ERG (ETS transcription factor ERG)
- F11R (F11 receptor)
- FAM3C (FAM3 metabolism regulating signaling molecule C)
- FLI1 (Fli-1 proto-oncogene, ETS transcription factor)
- FSCN1 (fascin actin-bundling protein 1)
- FZD7 (frizzled class receptor 7)
- GMFB (glia maturation factor beta)
- GOLM1 (golgi membrane protein 1)
- HDAC2 (histone deacetylase 2)
- HLTF (helicase like transcription factor)
- HOXA9 (homeobox A9)
- IFNB1 (interferon beta 1)
- IGF1R (insulin like growth factor 1 receptor)
- ILK (integrin linked kinase)
- IRS1 (insulin receptor substrate 1)
- IRS2 (insulin receptor substrate 2)
- ITGB8 (integrin subunit beta 8)
- JADE1 (jade family PHD finger 1)
- KLF4 (KLF transcription factor 4)
- KREMEN1 (kringle containing transmembrane protein 1)
- KRT7 (keratin 7)
- LYPLA2 (lysophospholipase 2)
- MAP2K6 (mitogen-activated protein kinase kinase 6)
- MDM2 (MDM2 proto-oncogene)
- MEST (mesoderm specific transcript)
- MIXL1 (Mix paired-like homeobox)
- MMP1 (matrix metallopeptidase 1)
- MMP12 (matrix metallopeptidase 12)
- MMP14 (matrix metallopeptidase 14)
- MTMR14 (myotubularin related protein 14)
- MUC1 (mucin 1, cell surface associated)
- MYC (MYC proto-oncogene, bHLH transcription factor)
- MYO5A (myosin VA)
- MYO6 (myosin VI)
- MYRF (myelin regulatory factor)
- NANOG (Nanog homeobox)
- NDRG2 (NDRG family member 2)
- NEDD9 (neural precursor cell expressed, developmentally down-regulated 9)
- NIPSNAP1 (nipsnap homolog 1)
- NRAS (NRAS proto-oncogene, GTPase)
- PAK4 (p21 (RAC1) activated kinase 4)
- PIGF (phosphatidylinositol glycan anchor biosynthesis class F)
- PODXL (podocalyxin like)
- POU5F1 (POU class 5 homeobox 1)
- PPM1D (protein phosphatase, Mg2+/Mn2+ dependent 1D)
- PPP3CA (protein phosphatase 3 catalytic subunit alpha)
- PTP4A2 (protein tyrosine phosphatase 4A2)
- ROBO2 (roundabout guidance receptor 2)
- RTKN (rhotekin)
- SERINC5 (serine incorporator 5)
- SERPINE1 (serpin family E member 1)
- SOCS7 (suppressor of cytokine signaling 7)
- SOX2 (SRY-box transcription factor 2)
- SRGAP1 (SLIT-ROBO Rho GTPase activating protein 1)
- STAT1 (signal transducer and activator of transcription 1)
- SWAP70 (switching B cell complex subunit SWAP70)
- TIRAP (TIR domain containing adaptor protein)
- TMEM9B (TMEM9 domain family member B)
- TMOD3 (tropomodulin 3)
- TPM3 (tropomyosin 3)
- TPRG1 (tumor protein p63 regulated 1)
- TSPAN6 (tetraspanin 6)
- VEGFA (vascular endothelial growth factor A)
- YES1 (YES proto-oncogene 1, Src family tyrosine kinase)

Gene set: hsa-miR-145-5p
Link: http://mirtarbase.mbc.nctu.edu.tw/php/detail.php?mirtid=MIRT000305
